ectoderm formation
Mus musculus, Gene Ontology annotations

The formation of ectoderm during gastrulation.

Identifier: GO:0001705
Parent terms: is a formation of primary germ layer; part of ectoderm development
Child terms with annotated genes: ectodermal cell fate commitment (3)
Aspect: biological process
Evidence codes: IGI genetic interaction

Genes annotated directly (2):
- Foxa2 (forkhead box A2): acts upstream of or within, IGI with Lhx1 (results in formation of embryo ectoderm) PMID:10498685
- Lhx1 (LIM homeobox protein 1): acts upstream of or within, IGI with Foxa2 (results in formation of embryo ectoderm) PMID:10498685

Further genes annotated to more specific terms (3):
- Elf5 (E74-like factor 5)
- Ets2 (Ets proto-oncogene 2, transcription factor)
- Pou5f1 (POU domain, class 5, transcription factor 1)
